# coalescence stage spermatid

Organism: Drosophila melanogaster
Source: FlyBase phenotype annotations (phenotypic class, or the anatomical structure affected)

A round spermatid with a crescent-shaped group of mitochondria at the same pole of the cell as the centriole and with a small spherical nucleus that lacks a protein body.

Genes whose perturbation gives this phenotype (2):
- DZIP1 (DZIP1): DZIP1<1> PMID:31821146
- Fam92 (Fam92): Fam92<1> PMID:31821146

Identifier: FBbt:00057172
Parent terms: is a spermatid
